# abnormal protein oligomerization

Organism: Schizosaccharomyces pombe
Source: PomBase single-locus phenotype annotations

A cellular process phenotype observed in the vegetative growth phase of the life cycle in which protein oligomerization is abnormal.

Genes whose perturbation gives this phenotype (3):
- cut7 (kinesin-5 family plus-end directed microtubule motor, bimC subfamily Cut7): cut7delta431-1085 (partial_amino_acid_deletion, Not assayed or wild type, Co-immunoprecipitation experiment) PMID:26258632
- pcn1 (DNA polymerase delta processivity factor): pcn1-6 (amino_acid_mutation, Not assayed or wild type, gel electrophoresis) PMID:9592143; pcn1-L68S (amino_acid_mutation, Not assayed or wild type, gel electrophoresis) PMID:9592143
- ctp1 (CtIP family endonuclease): ctp1-H11A,W12A,Y16A (amino_acid_mutation, Not assayed or wild type, Other) PMID:25580577

Further genes annotated to more specific terms (1):
rmt1

Identifier: FYPO:0005220
Synonyms: abnormal protein oligomerisation; abnormal protein oligomerization during vegetative growth
Parent terms: is a abnormal protein-containing complex assembly
Child terms with annotated genes: increased protein oligomerization (1)
